ATC Code D10B
Homo sapiens, Enrichr library MAGMA Drugs and Diseases

Set type: genes mapped to variants associated with a trait
Resource: https://github.com/nybell/drugsets/tree/main/DATA/GENESETS

Genes (38):
USP1 CYP2C9 NFE2L2 SMAD2 NR2E1 MYCN FLT3 NPM1 RARA NR0B1 HSPA8 NR2C2 RXRB CYP3A5 RORB RARG PML CXCL8 RORC RXRG FUS GPRC5A RARB IL10 BCL2
BCOR BIRC5 RARRES1 P2RY2 VDR EHMT2 CDKN1B KAT2A RXRA ALDH1A2 HIF1A PPARD ALDH1A1
